# TMEM151B

Organism: Homo sapiens
Source: miEAA, NPInter mature

microRNAs (20):
hsa-miR-501-3p hsa-miR-497-3p hsa-miR-128-3p hsa-miR-4260 hsa-miR-874-3p hsa-miR-339-3p hsa-miR-3147 hsa-miR-216a-3p hsa-miR-504-5p hsa-miR-135a-3p hsa-miR-3681-3p hsa-miR-3202 hsa-miR-31-3p hsa-miR-1303 hsa-miR-4302 hsa-miR-361-3p hsa-miR-3123 hsa-miR-92a-1-5p hsa-miR-124-3p hsa-miR-502-3p
